Structure: small intestine muscularis mucosa
Species: Mus musculus
Database: Alliance of Genome Resources curated wild-type expression
Identifier: EMAPA:35781
Parent terms: is a intestine muscularis mucosa; part of small intestine mucosa
Aspect: anatomical structure

Genes expressed here (1):
- Qsox1 (quiescin Q6 sulfhydryl oxidase 1): (TS27, immunohistochemistry) PMID:18034316
